microRNA set: GO0010831 positive regulation of myotube differentiation
Species: Mus musculus
Database: miEAA, miRWalk GO mature

microRNAs (5):
- mmu-mir-100
- mmu-miR-15a-5p
- mmu-miR-19b-3p
- mmu-miR-324-3p
- mmu-miR-340-5p
